# Corneal opacity

Organism: Homo sapiens
Source: Human Phenotype Ontology gene annotations

A reduction of corneal clarity.

Genes with this phenotype in their diseases (166):
- ABCA1: Tangier disease (ORPHA:31150, occasional)
- AGBL1: Fuchs endothelial corneal dystrophy (ORPHA:98974, very frequent)
- ALDH18A1: cutis laxa, autosomal dominant 3 (OMIM:616603, 8/8); Autosomal dominant cutis laxa (ORPHA:90348, occasional)
- ALDH3A2: Sjögren-Larsson syndrome (ORPHA:816, very rare)
- ARSB: mucopolysaccharidosis type 6 (OMIM:253200, 28/28)
- ASAH1: Farber disease (ORPHA:333, occasional)
- ATAD3A: Ocular anomalies-axonal neuropathy-developmental delay syndrome (ORPHA:496790, very rare); Harel-Yoon syndrome (OMIM:617183, 1/8)
- ATOH7: Persistent hyperplastic primary vitreous (ORPHA:91495, very frequent); persistent hyperplastic primary vitreous, autosomal recessive (OMIM:221900)
- B3GALNT2: Walker-Warburg syndrome (ORPHA:899, frequent)
- B3GALT6: Al-Gazali Syndrome (OMIM:609465, 1/1)
- B3GLCT: Peters plus syndrome (ORPHA:709, very frequent)
- B4GAT1: Walker-Warburg syndrome (ORPHA:899, frequent)
- BAZ1B: Williams syndrome (ORPHA:904, occasional)
- BMP4: Stickler syndrome type 2 (ORPHA:90654, very frequent)
- BUB1: Mosaic variegated aneuploidy syndrome (ORPHA:1052, very frequent)
- BUB1B: Mosaic variegated aneuploidy syndrome (ORPHA:1052, very frequent)
- BUB3: Mosaic variegated aneuploidy syndrome (ORPHA:1052, very frequent)
- BUD13: achalasia-progeroid syndrome (OMIM:621123, 5/5)
- BUD23: Williams syndrome (ORPHA:904, occasional)
- CEP57: Mosaic variegated aneuploidy syndrome (ORPHA:1052, very frequent)
- CHUK: Bartsocas-Papas syndrome 2 (OMIM:619339, 1/1)
- CLIP2: Williams syndrome (ORPHA:904, occasional)
- COL11A1: Stickler syndrome type 2 (ORPHA:90654, very frequent)
- COL4A1: Walker-Warburg syndrome (ORPHA:899, frequent); brain small vessel disease 1 with or without ocular anomalies (OMIM:175780, very rare)
- COL8A2: posterior polymorphous corneal dystrophy 2 (OMIM:609140); Posterior polymorphous corneal dystrophy (ORPHA:98973, very rare); Fuchs endothelial corneal dystrophy (ORPHA:98974, very frequent)
- COLEC10: 3MC syndrome 3 (OMIM:248340, 1/7)
- COX7B: Microphthalmia with linear skin defects syndrome (ORPHA:2556, very frequent)
- CRPPA: Walker-Warburg syndrome (ORPHA:899, frequent)
- CRYAA: Cataract-microcornea syndrome (ORPHA:1377, occasional)
- CRYBA4: Cataract-microcornea syndrome (ORPHA:1377, occasional)
- CRYBB1: Cataract-microcornea syndrome (ORPHA:1377, occasional)
- CRYBB2: Cataract-microcornea syndrome (ORPHA:1377, occasional)
- CRYGC: Cataract-microcornea syndrome (ORPHA:1377, occasional)
- CRYGD: Cataract-microcornea syndrome (ORPHA:1377, occasional)
- CTSA: Galactosialidosis (ORPHA:351, very frequent)
- CYP1B1: anterior segment dysgenesis 6 (OMIM:617315); Congenital glaucoma (ORPHA:98976, frequent)
- DAG1: Walker-Warburg syndrome (ORPHA:899, frequent)
- DNA2: Rothmund-Thomson syndrome type 4 (OMIM:620819, 5/7)
- DNAJC30: Williams syndrome (ORPHA:904, occasional)
- DYM: Dyggve-Melchior-Clausen disease (ORPHA:239)
- DYRK1A: Intellectual disability syndrome due to a DYRK1A point mutation (ORPHA:464311, occasional)
- EIF4H: Williams syndrome (ORPHA:904, occasional)
- ELN: Williams syndrome (ORPHA:904, occasional); Autosomal dominant cutis laxa (ORPHA:90348, occasional)
- ELP1: Familial dysautonomia (ORPHA:1764, occasional)
- ESCO2: Roberts-SC phocomelia syndrome (OMIM:268300, 1/4)
- FBLN5: Autosomal dominant cutis laxa (ORPHA:90348, occasional)
- FERMT1 (FERM domain containing kindlin 1): Kindler epidermolysis bullosa (ORPHA:2908, occasional)
- FGFR1: Encephalocraniocutaneous lipomatosis (ORPHA:2396, frequent)
- FKBP6: Williams syndrome (ORPHA:904, occasional)
- FKRP: muscular dystrophy-dystroglycanopathy (congenital with brain and eye anomalies), type A1 (OMIM:236670, 1/1); Walker-Warburg syndrome (ORPHA:899, frequent); muscular dystrophy-dystroglycanopathy (congenital with brain and eye anomalies), type A5 (OMIM:613153, 1/1)
- FKTN: muscular dystrophy-dystroglycanopathy (congenital with brain and eye anomalies), type A1 (OMIM:236670, 1/1); Walker-Warburg syndrome (ORPHA:899, frequent)
- FLNB: Larsen syndrome (OMIM:150250)
- FOXC1: Isolated aniridia (ORPHA:250923, frequent)
- FOXE3: congenital primary aphakia (OMIM:610256, 7/8); cataract 34 multiple types (OMIM:612968)
- FRAS1 (Fraser extracellular matrix complex subunit 1): Fraser syndrome 1 (OMIM:219000)
- FUCA1: Fucosidosis (ORPHA:349, frequent)
- FZD4: Persistent hyperplastic primary vitreous (ORPHA:91495, very frequent)
- GBA1: Fetal Gaucher disease (ORPHA:85212, occasional); Gaucher disease-ophthalmoplegia-cardiovascular calcification syndrome (ORPHA:2072, frequent)
- GJA1: Erythrokeratodermia variabilis (ORPHA:317, occasional)
- GJA8: Cataract-microcornea syndrome (ORPHA:1377, occasional)
- GJB3: Erythrokeratodermia variabilis (ORPHA:317, occasional)
- GJB4: Erythrokeratodermia variabilis (ORPHA:317, occasional)
- GLA (galactosidase alpha): Fabry disease (ORPHA:324, very frequent)
- GLB1: mucopolysaccharidosis type 4B (OMIM:253010, 3/9)
- GNPTAB: Mucolipidosis type III alpha/beta (ORPHA:423461, occasional)
- GON4L: Li-Takada-Miyake syndrome (OMIM:621212, 1/3)
- GRHL2: Posterior polymorphous corneal dystrophy (ORPHA:98973, very rare)
- GTF2I: Williams syndrome (ORPHA:904, occasional)
- GTF2IRD1 (GTF2I repeat domain containing 1): Williams syndrome (ORPHA:904, occasional)
- GTF2IRD2: Williams syndrome (ORPHA:904, occasional)
- GUSB: Mucopolysaccharidosis type 7 (ORPHA:584, very frequent); mucopolysaccharidosis type 7 (OMIM:253220, 19/30)
- HCCS: Microphthalmia with linear skin defects syndrome (ORPHA:2556, very frequent)
- HRAS: linear nevus sebaceous syndrome (OMIM:163200, occasional)
- HYAL2: Muggenthaler-Chowdhury-Chioza syndrome (OMIM:621063, 1/1)
- IDUA (alpha-L-iduronidase): Hurler syndrome (OMIM:607014); Scheie syndrome (OMIM:607016, 1/1); Hurler-Scheie syndrome (OMIM:607015, 1/1); 3 more
- IKBKG: Incontinentia pigmenti (ORPHA:464, frequent)
- KDSR: Erythrokeratodermia variabilis (ORPHA:317, occasional)
- KERA: cornea plana 2 (OMIM:217300, 4/4)
- KIF11: microcephaly with or without chorioretinopathy, lymphedema, or impaired intellectual development (OMIM:152950)
- KRAS: Encephalocraniocutaneous lipomatosis (ORPHA:2396, frequent); linear nevus sebaceous syndrome (OMIM:163200, occasional)
- KRT14: Autosomal dominant generalized epidermolysis bullosa simplex, severe form (ORPHA:79396, occasional)
- KRT5: Autosomal dominant generalized epidermolysis bullosa simplex, severe form (ORPHA:79396, occasional)
- LARGE1: muscular dystrophy-dystroglycanopathy (congenital with brain and eye anomalies), type A1 (OMIM:236670, 1/1); Walker-Warburg syndrome (ORPHA:899, frequent)
- LCAT: Fish-eye disease (ORPHA:79292, very frequent)
- LIMK1: Williams syndrome (ORPHA:904, occasional)
- LMNA: Hutchinson-Gilford progeria syndrome (ORPHA:740, occasional)
- LRP5: Osteoporosis-pseudoglioma syndrome (ORPHA:2788, frequent)
- LTBP2: glaucoma 3, primary congenital, D (OMIM:613086); Congenital glaucoma (ORPHA:98976, frequent)
- MAB21L1: Cerebello-oculo-facio-genital syndrome (ORPHA:495875, very frequent)
- MAF: cataract 21 multiple types (OMIM:610202, 1/10); Cataract-microcornea syndrome (ORPHA:1377, occasional)
- MAFB: multicentric carpo-tarsal osteolysis with or without nephropathy (OMIM:166300, 3/9)
- MAN2B1: Alpha-mannosidosis, infantile form (ORPHA:309282, occasional); Alpha-mannosidosis, adult form (ORPHA:309288, very rare)
- MBTPS2: Ichthyosis follicularis-alopecia-photophobia syndrome (ORPHA:2273, occasional)
- MCOLN1: Mucolipidosis type IV (ORPHA:578, very frequent); mucolipidosis type IV (OMIM:252650)
- METTL27: Williams syndrome (ORPHA:904, occasional)
- MMP2: multicentric osteolysis, nodulosis, and arthropathy (OMIM:259600, 2/5)
- MT-CYB: Histiocytoid cardiomyopathy (ORPHA:137675, very rare)
- MYOC: Congenital glaucoma (ORPHA:98976, frequent)
- NCF1: Williams syndrome (ORPHA:904, occasional)
- NDP (norrin cystine knot growth factor NDP): Norrie disease (OMIM:310600, 2/2); Persistent hyperplastic primary vitreous (ORPHA:91495, very frequent); Norrie disease (ORPHA:649, very frequent)
- NDUFB11: Microphthalmia with linear skin defects syndrome (ORPHA:2556, very frequent)
- NEU1: Juvenile sialidosis type 2 (ORPHA:93399, occasional); Sialidosis type 1 (ORPHA:812, very frequent); Congenital sialidosis type 2 (ORPHA:93400, occasional)
- NEUROG1: cranial dysinnervation disorder, congenital, with absent corneal reflex and developmental delay (OMIM:620469, 1/2)
- NGLY1: congenital disorder of deglycosylation 1 (OMIM:615273, 2/2)
- NRAS: linear nevus sebaceous syndrome (OMIM:163200, occasional)
- OCRL: Oculocerebrorenal syndrome of Lowe (ORPHA:534, occasional)
- OTUD5: multiple congenital anomalies-neurodevelopmental syndrome, X-linked (OMIM:301056, 1/10)
- OVOL2: posterior polymorphous corneal dystrophy 1 (OMIM:122000); Posterior polymorphous corneal dystrophy (ORPHA:98973, very rare)
- PAX6: Isolated aniridia (ORPHA:250923, frequent); Microphthalmia/Coloboma 12 (OMIM:120200)
- PCYT1A: Spondylometaphyseal dysplasia-cone-rod dystrophy syndrome (ORPHA:85167, occasional); spondylometaphyseal dysplasia-cone-rod dystrophy syndrome (OMIM:608940, 1/4)
- PDGFRB: acroosteolysis-keloid-like lesions-premature aging syndrome (OMIM:601812, 1/4)
- PEX1: Zellweger syndrome (ORPHA:912, very frequent)
- PEX10: Zellweger syndrome (ORPHA:912, very frequent)
- PEX11B (peroxisomal biogenesis factor 11 beta): Zellweger syndrome (ORPHA:912, very frequent)
- PEX12: Zellweger syndrome (ORPHA:912, very frequent)
- PEX13: Zellweger syndrome (ORPHA:912, very frequent)
- PEX14: Zellweger syndrome (ORPHA:912, very frequent)
- PEX16: Zellweger syndrome (ORPHA:912, very frequent)
- PEX19: Zellweger syndrome (ORPHA:912, very frequent)
- PEX2: Zellweger syndrome (ORPHA:912, very frequent)
- PEX26: Zellweger syndrome (ORPHA:912, very frequent)
- PEX3: Zellweger syndrome (ORPHA:912, very frequent)
- PEX5 (peroxisomal biogenesis factor 5): Zellweger syndrome (ORPHA:912, very frequent)
- PEX6: Zellweger syndrome (ORPHA:912, very frequent)
- PIGL: CHIME syndrome (ORPHA:3474, frequent)
- PIGN: Fryns syndrome (ORPHA:2059, frequent)
- PIK3R1: SHORT syndrome (ORPHA:3163, occasional)
- PLCB3: spondylometaphyseal dysplasia with corneal dystrophy (OMIM:618961, 2/2)
- PLXND1: Moebius syndrome (ORPHA:570, frequent)
- POLR3A: Wiedemann-Rautenstrauch syndrome (ORPHA:3455, frequent)
- POMGNT1: Walker-Warburg syndrome (ORPHA:899, frequent)
- POMGNT2: Walker-Warburg syndrome (ORPHA:899, frequent)
- POMK (protein O-mannose kinase): Walker-Warburg syndrome (ORPHA:899, frequent)
- POMT1: muscular dystrophy-dystroglycanopathy (congenital with brain and eye anomalies), type A1 (OMIM:236670, 1/1); Walker-Warburg syndrome (ORPHA:899, frequent)
- POMT2: muscular dystrophy-dystroglycanopathy (congenital with brain and eye anomalies), type A1 (OMIM:236670, 1/1); Walker-Warburg syndrome (ORPHA:899, frequent)
- PORCN: Focal dermal hypoplasia (ORPHA:2092, occasional)
- PPP1R13L: arrhythmogenic cardiomyopathy with variable ectodermal abnormalities (OMIM:620519, 1/7)
- PXDN: anterior segment dysgenesis 7 (OMIM:269400, 11/11)
- RBM8A: thrombocytopenia-absent radius syndrome (OMIM:274000, 1/1)
- REV3L (REV3 like, DNA directed polymerase zeta catalytic subunit): Moebius syndrome (ORPHA:570, frequent)
- RFC2: Williams syndrome (ORPHA:904, occasional)
- RIPK4 (receptor interacting serine/threonine kinase 4): Bartsocas-Papas syndrome (ORPHA:1234, frequent)
- RXYLT1: Walker-Warburg syndrome (ORPHA:899, frequent)
- SLC4A11: Congenital hereditary endothelial dystrophy type II (ORPHA:293603, very frequent); Corneal dystrophy-perceptive deafness syndrome (ORPHA:1490, very frequent); Fuchs endothelial corneal dystrophy (ORPHA:98974, very frequent)
- SMARCAL1 (SNF2 related chromatin remodeling annealing helicase 1): Schimke immuno-osseous dysplasia (ORPHA:1830, occasional)
- ST14 (ST14 transmembrane serine protease matriptase): autosomal recessive congenital ichthyosis 11 (OMIM:602400, 1/3)
- STS: Syndromic recessive X-linked ichthyosis (ORPHA:281090, frequent)
- STX1A: Williams syndrome (ORPHA:904, occasional)
- SUMF1: mucosulfatidosis (OMIM:272200, frequent); Multiple sulfatase deficiency (ORPHA:585, frequent)
- TAT: Tyrosinemia type 2 (ORPHA:28378, very frequent)
- TBCE: Sanjad-Sakati syndrome (ORPHA:2323, occasional)
- TBCK: hypotonia, infantile, with psychomotor retardation and characteristic facies 3 (OMIM:616900, 1/13); TBCK-related encephalopathy-severe hypotonia-craniofacial dysmorphism syndrome (ORPHA:488632, very rare)
- TBL2: Williams syndrome (ORPHA:904, occasional)
- TCF4: corneal dystrophy, Fuchs endothelial, 3 (OMIM:613267); Fuchs endothelial corneal dystrophy (ORPHA:98974, very frequent)
- TEK: Congenital glaucoma (ORPHA:98976, frequent)
- TGFBI: Lattice corneal dystrophy type I (ORPHA:98964, very frequent); Reis-Bucklers corneal dystrophy (OMIM:608470, 7/7)
- TMEM270: Williams syndrome (ORPHA:904, occasional)
- TRIM44: Isolated aniridia (ORPHA:250923, frequent)
- TRIP13 (thyroid hormone receptor interactor 13): Mosaic variegated aneuploidy syndrome (ORPHA:1052, very frequent)
- TRPV3: Olmsted syndrome 1 (OMIM:614594, occasional)
- TWIST2: Ablepharon macrostomia syndrome (ORPHA:920, frequent)
- VPS37D: Williams syndrome (ORPHA:904, occasional)
- VSX1: Posterior polymorphous corneal dystrophy (ORPHA:98973, very rare)
- YAP1: Uveal coloboma-cleft lip and palate-intellectual disability (ORPHA:1473, occasional)
- ZEB1: Posterior polymorphous corneal dystrophy (ORPHA:98973, very rare); Fuchs endothelial corneal dystrophy (ORPHA:98974, very frequent)
- ZMPSTE24: Hutchinson-Gilford progeria syndrome (ORPHA:740, occasional)

Genes in whose patients this phenotype was looked for and not seen (3):
- CPAMD8 (C3 and PZP like alpha-2-macroglobulin domain containing 8): anterior segment dysgenesis 8 (OMIM:617319, 0/4)
- EMILIN1 (elastin microfibril interfacer 1): arterial tortuosity-bone fragility syndrome (OMIM:620908, 0/3)
- MMP14 (matrix metallopeptidase 14): Winchester syndrome (OMIM:277950, 0/2)

Further genes annotated to more specific terms (110):
TMEM231, CHRDL1, HMX1, DHCR7, CENPF, TMEM67, XPA, GNPTG, RAB23, NTRK1, PRDM5, PPP1R17, ERCC4, CD247, ANKRD55, ABCG8, STAT4, ERCC2, TMEM237, NELFA, RPGRIP1, PSMB8, WT1, EPHX2, ZNF469,
NCAPG2, COL17A1, SOX2, DST, APOA2, UBIAD1, SREBF1, PIGG, GHR, ERCC8, JAG1, RPGRIP1L, CHST6, B9D1, CSPP1, TCTN1, CEP290, CTNS, MPV17, CTBP1, LIPC, PITX2, SIX6, NLRP3, PRDM12,
APOB, PTPN22, KRT12, TRAPPC2, GJB2, UROS, TBX1, CREBBP, TENM3, WDR73, TACSTD2, DDB2, ATP7B, COL7A1, SLC29A3, IL2RB, B9D2, FLG, XPC, CC2D2A, SCARF2, CYP4V2, TXNDC15, MAPKAPK5, TMEM216,
NSD2, COL18A1, PITX3, IL2RA, VSX2, VAC14, GALNS, TCTN3, ERCC3, APOA1, GNAS, PTPN2, ERCC6, NOD2, RAX, CPLX1, MAB21L2, PCSK9, SLC25A24, TCTN2, TMEM107, AIRE, SC5D, LETM1, OCLN,
NAGA, EP300, POLA1, SLC4A4, APOE, LDLR, MKS1, LIFR, FIG4, ERCC5

Identifier: HP:0007957
Synonyms: Corneal clouding; Corneal opacities; Reduction of corneal clarity; Scarring or clouding of the cornea of the eye
Parent terms: is a Abnormal cornea morphology
Child terms with annotated genes: Corneal scarring (19); Sclerocornea (49); Opacification of the corneal epithelium (4); Opacification of the corneal stroma (92); Kayser-Fleischer ring (1)
